Organism: Mus musculus
Source: Gene Ontology annotations
Aspect: biological process
Evidence codes: IBA biological aspect of ancestor; IDA direct assay; IEA electronic annotation; ISO sequence orthology; ISS sequence or structural similarity

Genes annotated directly (19):
- Adipor1 (adiponectin receptor 1): involved in, IEA; ISO; ISS PMID:12802337
- Adipor2 (adiponectin receptor 2): involved in, ISS PMID:12802337
- Crhbp (corticotropin releasing hormone binding protein): involved in, ISS; IBA; IEA; ISO
- Ghrl (ghrelin): acts upstream of or within, ISO
- Ghsr (growth hormone secretagogue receptor): acts upstream of or within, ISO | involved in, ISS; IBA; IEA; ISO
- Jak2 (Janus kinase 2): involved in, ISS; ISO; IEA
- Kdm3a (lysine (K)-specific demethylase 3A): involved in, IEA; ISO
- Lats1 (large tumor suppressor): involved in, IDA PMID:9988269
- Lats2 (large tumor suppressor 2): involved in, ISS; IEA; ISO
- Lhcgr (luteinizing hormone/choriogonadotropin receptor): involved in, IBA; ISO
- Nr1h2 (nuclear receptor subfamily 1, group H, member 2): involved in, ISS
- Nr1h3 (nuclear receptor subfamily 1, group H, member 3): involved in, IEA; ISS; ISO
- Nr5a1 (nuclear receptor subfamily 5, group A, member 1): involved in, IBA; ISO; IEA
- Ostn (osteocrin): acts upstream of or within, IDA PMID:17951249 | involved in, IBA
- Ptpn11 (protein tyrosine phosphatase, non-receptor type 11): acts upstream of or within, IDA (occurs in hypothalamus) PMID:15520383
- Ren1 (renin 1 structural): acts upstream of or within, IDA PMID:14583438
- Rxra (retinoid X receptor alpha): involved in, IEA; ISS; ISO
- Rxrb (retinoid X receptor beta): involved in, ISS
- Thra (thyroid hormone receptor alpha): involved in, IEA; ISO

Genes annotated directly: involved in, IBA (10):
- Ppara (peroxisome proliferator activated receptor alpha)
- Tshr (thyroid stimulating hormone receptor)
- Rxfp2 (relaxin/insulin-like family peptide receptor 2)
- Ppard (peroxisome proliferator activator receptor delta)
- Pparg (peroxisome proliferator activated receptor gamma)
- Nr5a2 (nuclear receptor subfamily 5, group A, member 2)
- Nr1d2 (nuclear receptor subfamily 1, group D, member 2)
- Fshr (follicle stimulating hormone receptor)
- Rxfp1 (relaxin/insulin-like family peptide receptor 1)
- Nr1d1 (nuclear receptor subfamily 1, group D, member 1)

Genes annotated directly: involved in, ISO (6):
Ucn2, Ucn3, Gnaq, Cuzd1, Gcgr, Ghr

Genes annotated directly: involved in, IEA (5):
- a (nonagouti)
- Crhr2 (corticotropin releasing hormone receptor 2)
- Crhr1 (corticotropin releasing hormone receptor 1)
- Trh (thyrotropin releasing hormone)
- Agrp (agouti related neuropeptide)

Complexes and other annotated entities (3):
- RXRbeta-LXRbeta nuclear hormone receptor complex: involved in, ISS
- RXRalpha-LXRbeta nuclear hormone receptor complex: involved in, ISS
- RXRbeta-LXRalpha nuclear hormone receptor complex: involved in, ISS

Further genes annotated to more specific terms (97):
AA986860, Abhd2, Acsl1, Actn4, Adipoq, Ahr, Aldh1a2, Appl1, Appl2, Ar, Calcoco1, Carm1, Ccdc62, Crh, Crkl, Csnk2b, Cst11, Cyp26a1, Cyp26b1, Daxx, Ddx17, Ddx5, Dnaja1, Errfi1, Esr1,
Esr2, Esrra, Esrrb, Esrrg, Fkbp4, Gper1, Gprin3, Greb1l, Hdac2, Il23r, Kdm4c, Klf9, Kmt2e, Med1, Mettl21c, Ncoa1, Ncoa3, Nedd4, Nkx3-1, Nr3c1, Nr3c2, Or51e2, Padi2, Paqr7, Paqr8,
Park7, Pde3a, Pgr, Phb1, Pias2, Pim1, Pml, Pou4f2, Ppargc1b, Prkaa2, Prl, Prlr, Psmc3ip, Ptf1a, Ptges3, Rara, Rarb, Rarg, Rbfox2, Rela, Rhoa, Rwdd1, Rxrg, Safb, Scgb2a2,
Slc27a1, Snw1, Src, Sst, Sstr1, Sstr2, Sstr3, Sstr4, Sstr5, Taf7, Tbx1, Thrb, Tmf1, Trerf1, Trip4, Ube3a, Ubr5, Vdr, Wbp2, Ywhah, Zdhhc7, Zmiz1

GO term: hormone-mediated signaling pathway
The series of molecular signals mediated by the detection of a hormone.
Identifier: GO:0009755
Synonyms: hormone mediated signalling
Parent terms: is a signal transduction; part of cellular response to hormone stimulus
Child terms with annotated genes: thyroid hormone receptor signaling pathway (4); hormone-mediated apoptotic signaling pathway (3); adiponectin-activated signaling pathway (9); prolactin signaling pathway (4); somatostatin signaling pathway (6); steroid hormone receptor signaling pathway (65); retinoic acid receptor signaling pathway (25); vitamin D receptor signaling pathway (5)
